# WAY-310402

Organism: Homo sapiens
Source: Probes & Drugs

Targets (10):
- ALDH1A1 (aldehyde dehydrogenase 1 family member A1): biochemical pActivity 4.45
- AMPC: biochemical pActivity 5.55
- HSD17B10 (hydroxysteroid 17-beta dehydrogenase 10): biochemical pActivity 4.8
- IMPA1 (inositol monophosphatase 1): biochemical pActivity 4.55
- KMT2A (lysine methyltransferase 2A): biochemical pActivity 5.0
- MAPK1 (mitogen-activated protein kinase 1): biochemical pActivity 5.0
- MAPT (microtubule associated protein tau): biochemical pActivity 4.7
- MEN1 (menin 1): biochemical pActivity 5.0
- RORC (RAR related orphan receptor C): biochemical pActivity 5.55
- TDP1 (tyrosyl-DNA phosphodiesterase 1): biochemical pActivity 4.8
